# excitatory synapse (GO:0060076)

Organism: Homo sapiens
Source: miEAA, GO Annotations indirect mature

microRNAs (318):
hsa-let-7a-3p, hsa-let-7a-5p, hsa-let-7b-3p, hsa-let-7b-5p, hsa-let-7c-5p, hsa-let-7d-5p, hsa-let-7e-5p, hsa-let-7f-1-3p, hsa-let-7f-5p, hsa-let-7g-5p, hsa-let-7i-5p, hsa-miR-1-3p, hsa-miR-100-5p, hsa-miR-101-3p, hsa-miR-10a-5p, hsa-miR-10b-5p, hsa-miR-122-5p, hsa-miR-1225-3p, hsa-miR-1233-3p, hsa-miR-1237-3p, hsa-miR-1238-3p, hsa-miR-124-3p, hsa-miR-1243, hsa-miR-1248, hsa-miR-1249-5p,
hsa-miR-1250-3p, hsa-miR-1251-3p, hsa-miR-1253, hsa-miR-1255a, hsa-miR-1255b-5p, hsa-miR-125b-5p, hsa-miR-1265, hsa-miR-1267, hsa-miR-1273h-5p, hsa-miR-1277-5p, hsa-miR-1286, hsa-miR-1287-5p, hsa-miR-129-5p, hsa-miR-1298-5p, hsa-miR-130a-5p, hsa-miR-130b-5p, hsa-miR-1324, hsa-miR-136-3p, hsa-miR-139-3p, hsa-miR-143-5p, hsa-miR-144-5p, hsa-miR-145-5p, hsa-miR-147a, hsa-miR-148b-3p, hsa-miR-149-3p,
hsa-miR-153-5p, hsa-miR-155-5p, hsa-miR-16-5p, hsa-miR-17-5p, hsa-miR-181b-5p, hsa-miR-1827, hsa-miR-186-5p, hsa-miR-18a-3p, hsa-miR-190a-3p, hsa-miR-1910-3p, hsa-miR-1914-5p, hsa-miR-192-5p, hsa-miR-196a-5p, hsa-miR-199a-3p, hsa-miR-199a-5p, hsa-miR-199b-3p, hsa-miR-199b-5p, hsa-miR-19a-5p, hsa-miR-19b-1-5p, hsa-miR-19b-2-5p, hsa-miR-19b-3p, hsa-miR-200b-3p, hsa-miR-200c-3p, hsa-miR-202-3p, hsa-miR-202-5p,
hsa-miR-203b-5p, hsa-miR-205-3p, hsa-miR-2052, hsa-miR-21-5p, hsa-miR-214-5p, hsa-miR-215-5p, hsa-miR-218-5p, hsa-miR-223-5p, hsa-miR-23a-3p, hsa-miR-23b-3p, hsa-miR-23c, hsa-miR-24-3p, hsa-miR-2681-5p, hsa-miR-26b-5p, hsa-miR-298, hsa-miR-29a-5p, hsa-miR-300, hsa-miR-30b-3p, hsa-miR-30c-1-3p, hsa-miR-30c-2-3p, hsa-miR-31-3p, hsa-miR-31-5p, hsa-miR-3122, hsa-miR-3138, hsa-miR-3155a,
hsa-miR-3155b, hsa-miR-3158-3p, hsa-miR-3162-3p, hsa-miR-3173-3p, hsa-miR-3178, hsa-miR-3180-5p, hsa-miR-3190-5p, hsa-miR-323a-3p, hsa-miR-329-3p, hsa-miR-335-5p, hsa-miR-337-3p, hsa-miR-33a-5p, hsa-miR-33b-5p, hsa-miR-3613-3p, hsa-miR-3619-3p, hsa-miR-362-3p, hsa-miR-3650, hsa-miR-3652, hsa-miR-3654, hsa-miR-3661, hsa-miR-3667-3p, hsa-miR-367-5p, hsa-miR-3675-3p, hsa-miR-3682-3p, hsa-miR-3685,
hsa-miR-3689a-3p, hsa-miR-3689b-3p, hsa-miR-3689c, hsa-miR-375-3p, hsa-miR-381-3p, hsa-miR-383-3p, hsa-miR-384, hsa-miR-3911, hsa-miR-3912-5p, hsa-miR-3913-5p, hsa-miR-3926, hsa-miR-3929, hsa-miR-3938, hsa-miR-3941, hsa-miR-3944-5p, hsa-miR-4252, hsa-miR-4266, hsa-miR-4279, hsa-miR-4284, hsa-miR-429, hsa-miR-4294, hsa-miR-4307, hsa-miR-4423-5p, hsa-miR-4430, hsa-miR-4433a-3p,
hsa-miR-4436b-3p, hsa-miR-4446-3p, hsa-miR-4457, hsa-miR-4458, hsa-miR-4466, hsa-miR-4478, hsa-miR-4486, hsa-miR-4493, hsa-miR-449b-3p, hsa-miR-4500, hsa-miR-4505, hsa-miR-450a-1-3p, hsa-miR-4632-5p, hsa-miR-4649-3p, hsa-miR-4652-3p, hsa-miR-4666a-3p, hsa-miR-4666b, hsa-miR-4668-5p, hsa-miR-4684-5p, hsa-miR-4694-5p, hsa-miR-4695-5p, hsa-miR-4705, hsa-miR-4708-3p, hsa-miR-4711-3p, hsa-miR-4716-3p,
hsa-miR-4717-5p, hsa-miR-4723-5p, hsa-miR-4728-5p, hsa-miR-4746-3p, hsa-miR-4753-3p, hsa-miR-4755-5p, hsa-miR-4768-5p, hsa-miR-4775, hsa-miR-4779, hsa-miR-4786-3p, hsa-miR-4790-3p, hsa-miR-4793-3p, hsa-miR-4793-5p, hsa-miR-4797-5p, hsa-miR-4800-5p, hsa-miR-483-3p, hsa-miR-484, hsa-miR-485-5p, hsa-miR-497-3p, hsa-miR-5003-3p, hsa-miR-5006-3p, hsa-miR-501-3p, hsa-miR-5011-3p, hsa-miR-5011-5p, hsa-miR-502-3p,
hsa-miR-504-3p, hsa-miR-508-5p, hsa-miR-5088-5p, hsa-miR-511-3p, hsa-miR-5195-3p, hsa-miR-520d-5p, hsa-miR-524-5p, hsa-miR-548ao-5p, hsa-miR-548ax, hsa-miR-548s, hsa-miR-550b-3p, hsa-miR-5580-3p, hsa-miR-5582-5p, hsa-miR-5585-5p, hsa-miR-5692a, hsa-miR-5698, hsa-miR-574-5p, hsa-miR-5787, hsa-miR-580-3p, hsa-miR-591, hsa-miR-603, hsa-miR-605-3p, hsa-miR-606, hsa-miR-6083, hsa-miR-610,
hsa-miR-6126, hsa-miR-6128, hsa-miR-623, hsa-miR-626, hsa-miR-631, hsa-miR-644a, hsa-miR-647, hsa-miR-6501-3p, hsa-miR-6501-5p, hsa-miR-6504-3p, hsa-miR-6507-5p, hsa-miR-6511a-5p, hsa-miR-6511b-5p, hsa-miR-6512-3p, hsa-miR-6513-5p, hsa-miR-6514-3p, hsa-miR-656-5p, hsa-miR-661, hsa-miR-665, hsa-miR-670-3p, hsa-miR-6718-5p, hsa-miR-6720-5p, hsa-miR-6721-5p, hsa-miR-6734-3p, hsa-miR-6735-5p,
hsa-miR-6744-5p, hsa-miR-6749-3p, hsa-miR-675-5p, hsa-miR-6752-3p, hsa-miR-6758-3p, hsa-miR-6758-5p, hsa-miR-6767-3p, hsa-miR-6770-5p, hsa-miR-6779-5p, hsa-miR-6780a-5p, hsa-miR-6785-5p, hsa-miR-6788-5p, hsa-miR-6794-5p, hsa-miR-6797-5p, hsa-miR-6799-5p, hsa-miR-6807-5p, hsa-miR-6809-3p, hsa-miR-6811-3p, hsa-miR-6811-5p, hsa-miR-6812-3p, hsa-miR-6814-5p, hsa-miR-6817-3p, hsa-miR-6825-5p, hsa-miR-6826-3p, hsa-miR-6831-3p,
hsa-miR-6833-3p, hsa-miR-6840-3p, hsa-miR-6842-3p, hsa-miR-6843-3p, hsa-miR-6847-3p, hsa-miR-6848-3p, hsa-miR-6849-3p, hsa-miR-6856-5p, hsa-miR-6867-5p, hsa-miR-6869-5p, hsa-miR-6870-5p, hsa-miR-6873-3p, hsa-miR-6876-3p, hsa-miR-6879-5p, hsa-miR-6883-5p, hsa-miR-6884-5p, hsa-miR-6891-5p, hsa-miR-6894-5p, hsa-miR-7-1-3p, hsa-miR-7-2-3p, hsa-miR-7106-3p, hsa-miR-7106-5p, hsa-miR-7110-3p, hsa-miR-7111-5p, hsa-miR-7113-3p,
hsa-miR-7160-5p, hsa-miR-7162-3p, hsa-miR-744-3p, hsa-miR-766-3p, hsa-miR-7703, hsa-miR-7843-5p, hsa-miR-7977, hsa-miR-8055, hsa-miR-8057, hsa-miR-8065, hsa-miR-8066, hsa-miR-8485, hsa-miR-887-5p, hsa-miR-939-3p, hsa-miR-942-5p, hsa-miR-95-5p, hsa-miR-98-3p, hsa-miR-98-5p
